PMC7666984 F1
Homo sapiens, Enrichr library PFOCR Pathways 2023

Study: PMC7666984
Set type: genes read from a pathway figure of a published paper
Resource: https://pfocr.wikipathways.org/

Genes (9):
AK1 CD14 IRF3 IRF7 LBP MYD88 TIRAP TLR4 TRAF6
